GO term: L-phenylalanine transmembrane transporter activity
Species: Danio rerio
Database: Gene Ontology annotations
Description: Enables the transfer of L-phenylalanine from one side of a membrane to the other. L-phenylalanine is 2-amino-3-phenylpropanoic acid.
Identifier: GO:0015192
Synonyms: L-phenylalanine permease activity
Parent terms: is a aromatic amino acid transmembrane transporter activity; is a L-amino acid transmembrane transporter activity
Aspect: molecular function
Evidence codes: IEA electronic annotation; ISS sequence or structural similarity

Genes annotated directly (1):
- slc16a10 (solute carrier family 16 member 10): enables, ISS; IEA
